Organism: Mus musculus
Source: Gene Ontology annotations
Aspect: molecular function
Evidence codes: EXP inferred from experiment; IBA biological aspect of ancestor; IDA direct assay; IEA electronic annotation; IMP mutant phenotype; ISO sequence orthology; ISS sequence or structural similarity

Genes annotated directly (5):
- Glb1 (galactosidase, beta 1): enables, IDA PMID:11551927; IDA PMID:1914521; EXP PMID:2124109; IMP PMID:31481471; 5 more
- Glb1l (galactosidase, beta 1-like): enables, IEA; ISS; IBA
- Glb1l2 (galactosidase, beta 1-like 2): enables, IEA; ISS; IBA
- Glb1l3 (galactosidase, beta 1 like 3): enables, IEA; ISS; IBA
- Gm1110 (predicted gene 1110): enables, IEA; IBA

GO term: beta-galactosidase activity
Catalysis of the hydrolysis of terminal, non-reducing beta-D-galactose residues in beta-D-galactosides.
Identifier: GO:0004565
Parent terms: is a galactosidase activity
